GO term: ribosomal large subunit binding
Species: Rattus norvegicus
Database: Gene Ontology annotations
Description: Binding to a large ribosomal subunit.
Identifier: GO:0043023
Parent terms: is a ribosome binding
Child terms with annotated genes: mitochondrial large ribosomal subunit binding (10)
Aspect: molecular function
Evidence codes: IBA biological aspect of ancestor; IDA direct assay; IEA electronic annotation; ISO sequence orthology; ISS sequence or structural similarity

Genes annotated directly (11):
- Zfp574 (zinc finger protein 574): enables, ISS; IEA; ISO
- Rbm3 (RNA binding motif protein 3): enables, IBA; ISO
- Mtres1 (mitochondrial transcription rescue factor 1): enables, IEA; ISO
- Dhx33 (DEAH-box helicase 33): enables, IEA; ISO
- Eif6 (eukaryotic translation initiation factor 6): enables, IBA; IEA
- Mrrf (mitochondrial ribosome recycling factor): enables, IBA
- Nmd3 (NMD3 ribosome export adaptor): enables, IEA; IBA; ISO
- AABR07064719.2: enables, IBA; IEA
- Ltn1 (listerin E3 ubiquitin protein ligase 1): enables, IBA
- Ola1 (Obg-like ATPase 1): enables, IEA
- Eif1a (eukaryotic translation initiation factor 1A): enables, IDA PMID:9191023

Genes annotated directly: enables, ISO (5):
Cpsf6 Npm1 Gtpbp6 Mtrfr Nemf

Further genes annotated to more specific terms (9):
Gtpbp10, Malsu1, Mief1, Mpv17l2, Mrm2, Mterf4, Mtg2, Ndufab1, Nsun4
